# ceramide translocation

Organism: Saccharomyces cerevisiae S288C
Source: Gene Ontology annotations
Aspect: biological process
Evidence codes: IEA electronic annotation; IMP mutant phenotype

The movement of a ceramide molecule from one leaflet of a membrane bilayer to the opposite leaflet.

Genes annotated directly (2):
- DNF1 (aminophospholipid-translocating P4-type ATPase DNF1): involved in, IMP PMID:33060204; IEA
- DNF2 (aminophospholipid-translocating P4-type ATPase DNF2): involved in, IMP PMID:33060204; IEA

Identifier: GO:0099040
Parent terms: is a ceramide transport; is a sphingolipid translocation
